Microtus quasiater: curated Gene Ontology annotations
Source: UniProt-GOA
Evidence codes: ISS sequence or structural similarity

mitochondrial inner membrane (cellular component, GO:0005743)
- MT-CYB (Cytochrome b): located in, ISS
